positive regulation of phosphatidylinositol biosynthetic process
Homo sapiens, Gene Ontology annotations

Any process that increases the frequency, rate or extent of the chemical reactions and pathways resulting in the formation of phosphatidylinositol.

Identifier: GO:0010513
Parent terms: is a regulation of phosphatidylinositol biosynthetic process; is a positive regulation of phospholipid biosynthetic process
Regulates: positively regulates phosphatidylinositol biosynthetic process
Aspect: biological process
Evidence codes: IDA direct assay; IEA electronic annotation

Genes annotated directly (3):
- HTR2C (5-hydroxytryptamine receptor 2C): involved in, IDA PMID:19057895; IEA
- HTR2A (5-hydroxytryptamine receptor 2A): involved in, IDA PMID:19057895; IEA
- HTR2B (5-hydroxytryptamine receptor 2B): involved in, IDA PMID:19057895
